amiodarone
Homo sapiens, DrugCentral

Targets (53):
- ABCB1 (ATP binding cassette subfamily B member 1): pKi 5.3; transporter
- ADORA3 (adenosine A3 receptor): pKi 5.004; gpcr
- ADRA2A (adrenoceptor alpha 2A): pIC50 6.3; gpcr
- ADRA2B (adrenoceptor alpha 2B): pKi 5.23; gpcr
- ADRB1 (adrenoceptor beta 1): pIC50 4.7; gpcr
- ADRB3 (adrenoceptor beta 3): pKi 4.498; gpcr
- BDKRB2 (bradykinin receptor B2): pKi 5.115; gpcr
- CACNA1H (calcium voltage-gated channel subunit alpha1 H): pKi 5.284; ion channel
- CCR2 (C-C motif chemokine receptor 2): pKi 5.368; gpcr
- CCR4 (C-C motif chemokine receptor 4): pKi 4.943; gpcr
- CHRM1 (cholinergic receptor muscarinic 1): pKi 6.201; gpcr
- CHRM2 (cholinergic receptor muscarinic 2): pKi 5.743; gpcr
- CHRM3 (cholinergic receptor muscarinic 3): pKi 6.168; gpcr
- CHRM4 (cholinergic receptor muscarinic 4): pKi 6.296; gpcr
- CHRM5 (cholinergic receptor muscarinic 5): pKi 5.968; gpcr
- CYP2C9 (cytochrome P450 family 2 subfamily C member 9): pEC50 7.398; enzyme
- CYP3A4 (cytochrome P450 family 3 subfamily A member 4): pKi 6.22; enzyme
- DRD1 (dopamine receptor D1): pKi 5.34; gpcr
- DRD2 (dopamine receptor D2): pKi 5.177; gpcr
- DRD3 (dopamine receptor D3): pKi 6.387; gpcr
- DRD4 (dopamine receptor D4): pKi 5.207; gpcr
- EBP (EBP cholestenol delta-isomerase): pKi 7.6; enzyme
- EDNRA (endothelin receptor type A): pKi 4.791; gpcr
- ERBB2 (erb-b2 receptor tyrosine kinase 2): pIC50 5.039; kinase
- FDFT1 (farnesyl-diphosphate farnesyltransferase 1): pIC50 5.1; enzyme
- FYN (FYN proto-oncogene, Src family tyrosine kinase): pIC50 6.088; kinase
- HCN4 (hyperpolarization activated cyclic nucleotide gated potassium channel 4): pIC50 5.347; ion channel
- HRH2 (histamine receptor H2): pKi 4.984; gpcr
- HTR2A (5-hydroxytryptamine receptor 2A): pKi 5.989; gpcr
- HTR2B (5-hydroxytryptamine receptor 2B): pKi 6.231; gpcr
- HTR2C (5-hydroxytryptamine receptor 2C): pKi 6.674; gpcr
- HTR6 (5-hydroxytryptamine receptor 6): pKi 5.045; gpcr
- KCNA7 (potassium voltage-gated channel subfamily A member 7): pIC50 6; ion channel
- KCNH2 (potassium voltage-gated channel subfamily H member 2): blocker; mechanism of action; pIC50 5; ion channel
- KDM5A (lysine demethylase 5A): pIC50 4; enzyme
- KDM7A (lysine demethylase 7A): pIC50 4.1; enzyme
- MC3R (melanocortin 3 receptor): pKi 4.967; gpcr
- MC4R (melanocortin 4 receptor): pKi 4.879; gpcr
- MC5R (melanocortin 5 receptor): pKi 5.05; gpcr
- OPRD1 (opioid receptor delta 1): pKi 5.549; gpcr
- OPRK1 (opioid receptor kappa 1): pKi 5.176; gpcr
- OPRM1 (opioid receptor mu 1): pKi 5.112; gpcr
- PHF2 (PHD finger protein 2): pIC50 4.08; enzyme
- SCN5A (sodium voltage-gated channel alpha subunit 5): blocker; pIC50 7.1; ion channel
- SIGMAR1 (sigma receptor chaperone 1): pKi 7; membrane receptor
- SLC6A2 (solute carrier family 6 member 2): pKi 5.647; transporter
- SLC6A3 (solute carrier family 6 member 3): pKi 5.701; transporter
- SLC6A4 (solute carrier family 6 member 4): pKi 5.912; transporter
- SQLE (squalene epoxidase): pIC50 4.92; enzyme
- TACR2 (tachykinin receptor 2): pKi 5.191; gpcr
- THAP1 (THAP domain containing 1): pIC50 6.19; unclassified
- THRA (thyroid hormone receptor alpha): pIC50 5.64; nuclear hormone receptor
- THRB (thyroid hormone receptor beta): pIC50 6.22; nuclear hormone receptor
